FOXO1 (forkhead box O1)
Homo sapiens, UniBind robust binding sites

Method: ChIP-seq peaks with a well-placed motif match, within 1000 bases of a transcription start site; from most of the collection's experiments

Genes with a site, most supported first (1014):
TPRG1L, AL513320.1, RERE, ENSG00000232912, BX323043.1, PIK3CD, DFFA, CNR2, RCAN3, WDTC1, ENSG00000224311, WASF2, STX12, AL020997.2, ENSG00000289576, RNA5SP42, SF3A3, ENSG00000238063, SMAP2, ATP6V0CP4, TESK2, ENSG00000288208, EPS15-AS1, TUT4, TCEANC2,
TMEM59, MIR4781, NFIA, JAK1, ENSG00000288804, PIGK, ENSG00000289212, FUBP1, SELENOF, GTF2B, CDC14A, AC093157.2, TMEM167B, TMEM167B-DT, CEPT1, DRAM2, WNT2B, SEC22B, TXNIP, RNVU1-8, RN7SL473P, CTSS, CRTC2, SLC39A1, CREB3L4,
KCNN3, PBXIP1, SEMA4A, AIM2, TAGLN2, PEA15, SLAMF6, LY9, FCRLB, SELL, ENSG00000231424, FMO4, Z97198.1, RC3H1, RC3H1-DT, EDEM3, RGS1, ENSG00000288925, PIK3C2B, IL19, FCMR, CD55, IRF6, ENSG00000289700, LYPLAL1,
BPNT1, ENSG00000270708, DUSP10, BROX, AIDA, LOC105372984, DEGS1, ITPKB-IT1, ITPKB, COQ8A, ENSG00000224407, ENSG00000229228, KMO, ZBTB18, TFB2M, CNST, ENSG00000229672, RPL32P23, ENSG00000230322, DHTKD1, AL158211.2, AL158211.4, OTUD1, AL512603.2, APBB1IP,
MAP3K8, ENSG00000289874, ZNF33B, LOC105378268, MARCHF8, ANK3, AL592430.2, ARID5B, ENSG00000289834, SLC29A3, PPP3CB, PPP3CB-AS1, ZSWIM8, KAT6B, LDB3, PTEN, IFIT2, ENSG00000280560, PCGF5, FRA10AC1, PI4K2A, SLC25A28, BLOC1S2, LZTS2, OGA,
KCNIP2-AS1, ABLIM1, ATE1, ENSG00000226864, ENSG00000289568, LSP1, ENSG00000230593, OR51V1, TRIM22, ENSG00000291143, ZNF143, ZNF143-AS1, SWAP70, MIR4487, SLC43A1, CLP1, OR5B12, LPXN, MRPL16, MS4A1, LINC02733, EEF1G, ENSG00000289562, WDR74, RNU2-2,
MARK2, LINC02724, RASGRP2, NEAT1, MIR612, ENSG00000289259, MALAT1, AP000769.2, ARAP1, STARD10, LOC100421622, AP002815.1, RSF1, AAMDC, ENSG00000288538, CHORDC1, ENSG00000280367, FAM76B, CEP57, TMEM123, PDGFD, AASDHPPT, KBTBD3, ATM, DDX10,
ENSG00000290078, POU2AF1, LOC100132078, ZW10, SIDT2, JAML, MPZL3, AP001267.4, COX7CP3, ENSG00000289391, SORL1, ENSG00000289398, ENSG00000288975, KCNJ1, NINJ2-AS1, C12orf57, RNU7-1, U47924.2, CD69, CREBL2, GPR19, ATF7IP, LINC02909, IRAG2, KRAS,
ENSG00000255968, ITPR2, CCDC91, AC022364.1, LRRK2, LINC01779, SLC38A2, SLC38A2-AS1, PCED1B-AS1, AC121338.1, TMBIM6, TMT1A, ENSG00000289695, ITGB7, TESPA1, AC025162.2, RAB5B, ARHGAP9, ENSG00000287908, TSFM, CTDSP2, IFNG-AS1, MDM2, ENSG00000289283, BBS10,
ENSG00000139323, POC1B-GALNT4, LINC01619, BTG1, ENSG00000245904, ENSG00000205056, PLEKHG7, LOC105369908, ELK3, ACTR6, ALDH1L2, WASHC4, TCP11L2, TMEM263, PRDM4-AS1, SELPLG, MIR4496, TCHP, SH2B3, OAS1, MAP1LC3B2, TAOK3, RNU4-1, RNU4-2, PLA2G1B,
RNU6-927P, UBC, MIR5188, ENSG00000279581, HMGB1, FOXO1, ELF1, WBP4, ITM2B, DLEU2, AL137060.3, ENSG00000233672, INTS6, RPS4XP16, INTS6-AS1, CKAP2, CKAP2-DT, MIR17HG, RAP2A, AL442067.3, GPR18, TPP2, ERCC5, AL138689.2, ARHGEF7,
TEP1, TRAJ56, TRAJ31, TRAJ13, TRAJ12, TRAJ11, TRAJ10, ABHD4, AC243965.2, DCAF11, NRL, KHNYN, CBLN3, EAPP, NFKBIA, LRR1, RPS29, KLHDC2, ENSG00000214900, AL163953.1, ATG14, TIMM9, KIAA0586, SIX1, CHURC1-FNTB,
CHURC1, ZFP36L1, ENSG00000289626, MIR4505, AF111167.1, ENSG00000289340, JDP2, ENSG00000259319, ENSG00000289918, TDP1, RPS6KA5, AL135818.1, SERPINA9, LOC124903372, ENSG00000275033, EVL, HSP90AA1, WDR20, ENSG00000270591, SLC12A6, NOP10, NUTM1, ENSG00000175779, RAD51, RAD51-AS1,
ENSG00000251161, OIP5-AS1, ZNF106, CCNDBP1, AC068724.1, LOC124903478, ELL3, SERF2, SECISBP2L, GALK2, COPS2, ENSG00000259467, GABPB1, ENSG00000244879, GABPB1-IT1, AP4E1, ENSG00000273674, ATOSA, ENSG00000287500, MIR628, MNS1, LINC00926, RPS27L, USP3, CLPX,
RNU5A-1, DENND4A, MAP2K1, AC048383.1, ARIH1, ENSG00000261423, UBL7, UBL7-DT, NEIL1, ENSG00000275645, ISL2, TLNRD1, IL16, ENSG00000286488, ENSG00000291212, ISG20, AC106028.2, AC106028.4, CIAO3, TFAP4, USP7-AS1, CIITA, ZC3H7A, TNFRSF17, AC131391.1,
UBFD1, EARS2, CD19, CORO1A, ENSG00000261416, ITGAL, CTF1, AC096996.3, Metazoa_SRP, RBL2, AC012181.2, ENSG00000260851, DPEP2, ENSG00000289618, RNU6-1262P, ZFP90, NIP7, COG8, TAT-AS1, AC009097.3, ZNF821, AC009127.1, ENSG00000166848, DYNLRB2, ENSG00000259867,
ENSG00000197943, MPHOSPH6, ENSG00000261029, ENSG00000268804, AC092723.5, AC092723.3, RPL13, ENSG00000200084, DEF8, P2RX5, P2RX5-TAX1BP3, NUP88, RPAIN, ZBTB4, ENSG00000181222, PER1, EPN2-AS1, NATD1, MAP2K3, NUFIP2, TEFM, EVI2B, NF1, ENSG00000265118, MIR4724,
LOC105371734, IKZF3, ENSG00000279775, KRTAP4-5, EZH1, DHX8, HEXIM1, AC142472.1, HEXIM2, ENSG00000224505, ANKRD40, MBTD1, UTP18, MSI2, TSPOAP1, RNF43, ENSG00000285897, ENSG00000290039, ENSG00000278863, DHX40, BCAS3, BRIP1, MED13, LIMD2, DDX5,
CEP95, HELZ, ENSG00000266473, AC007448.5, RN7SL756P, SLC25A19, AC011933.4, UBALD2, LOC105371899, ENSG00000280122, SEC14L1, Y_RNA, SCAT1, CYTH1, AC100791.2, BAHCC1, CYBC1, RAB40B, ENSG00000289945, TGIF1, ENSG00000177337, AP005482.2, LDLRAD4, TTC39C, MAPRE2,
AC011815.2, EPG5, SMAD2, DYM-AS1, TCF4, LOC105372126, ATP8B1-AS1, LINC03110, RTTN, LOC105372180, CNDP2, ENSG00000286186, BSG, ENSG00000267751, AC092068.1, MIR7850, TLE5, ZNF559, ZNF559-ZNF177, ZNF441, JUNB, ZSWIM4, ENSG00000141858, HSH2D, ENSG00000290070,
NIBAN3, FCHO1, ARRDC2, IL12RB1, AC008738.1, ENSG00000289378, U62631.1, FFAR1, ZNF585A, ZNF585B, ZNF383, GMFG, ENSG00000290031, ENSG00000288919, ZNF780B, PPM1N, BBC3, MIR150, FUZ, TBC1D17, AKT1S1, ENSG00000236008, AC104794.2, ROCK2, RNU6-1081P,
TRIB2, AC009486.2, ENSG00000235497, AC009228.1, GTF3C2, GTF3C2-AS2, CLIP4, EML4, EML4-AS1, MTA3, PPM1B, ENSG00000273106, ENSG00000285542, CRIPT, PIGF, CALM2, ENSG00000273269, FBXO11, SPTBN1, ENSG00000289627, ACTR2, ENSG00000273763, SPRED2, PPP3R1, ARHGAP25,
C2orf42, AC007881.2, PAIP2B, DUSP11, EIF2AK3, EIF2AK3-DT, ENSG00000290104, STARD7, ENSG00000204685, KANSL3, CNNM3, ENSG00000289135, TMEM131, AFF3, LIMS1, BCL2L11, ENSG00000232101, SMPD4BP, MZT2A, MGAT5, ZEB2, ZEB2-AS1, ENSG00000275372, ENSG00000276706, EPC2,
NMI, CYTIP, TANK, COBLL1, AC019197.1, DHRS9, CDCA7, CIRSR, SCRN3, WIPF1, NFE2L2, AC079305.1, ASNSD1, ASDURF, ENSG00000286165, NEMP2, NEMP2-DT, AC005540.1, STAT1, SLC39A10, MOB4, ENSG00000284084, ENSG00000290905, NIF3L1, PPIL3,
CFLAR, CASP8, SCYL2P1, KLF7, MIR7845, PLEKHM3, PIKFYVE, AC079610.1, ENSG00000233143, CNPPD1, RETREG2, ENSG00000290093, DOCK10, RHBDD1, ENSG00000290086, PTMA, INPP5D, DGKD, AC013726.1, AC084030.1, STK35, RASSF2, TMX4, ENSG00000229766, DSTN,
SNX5, MGME1, KIZ, ACSS1, AL121583.1, ASXL1, ENSG00000286311, LOC101929698, PFDN4, CSTF1, ZBP1, ZNF831, LOC105372738, AP000235.1, ENSG00000159216, MX1, AP001619.1, AP001625.2, ADA2, PEX26, AC016027.1, ENSG00000288683, ENSG00000289564, ENSG00000227710, RSPH14,
ADORA2A, Z99774.1, MIATNB, ENSG00000275942, ENSG00000276991, PIK3IP1, ENSG00000228839, EIF3D, TNRC6B, ENSG00000261202, MRTFA, EP300, MIR1281, ACO2, CENPM, POLDIP3, Z93241.1, RNU12, BIK, TBC1D22A, TRCR1, CRBN, SETD5, THUMPD3-AS1, MTMR14,
TATDN2, ENSG00000289763, GHRL, COL6A4P1, HACL1, BTD, ANKRD28, ENSG00000228956, CLASP2, WDR48, SCN11A, GORASP1, TTC21A, ENSG00000284669, LRRC2, ARIH2, ARIH2OS, MIR5193, TASOR, ARL6IP5, FOXP1, ENSG00000290077, TBC1D23, AC129803.1, PCNP,
NFKBIZ, BBX, LINC01215, BTLA, COX17, CD86, COPG1, MSL2, PCCB, RNU6-509P, TFDP2, XRN1, PLSCR1, SERP1, SELENOT, TIPARP, LINC00886, PDCD10, SERPINI1, ENSG00000244039, PIK3CA, PIK3CA-DT, MCCC1, KLHL24, ETV5,
ENSG00000224187, MIR922, NOP14, GRK4, TBC1D14, AC097382.3, LAP3, NCAPG, DCAF16, AC133961.1, ARAP2-AS1, TLR1, TLR6, RHOH, LINC02265, RBM47, ATP8A1, CHIC2, ENSG00000287534, EXOC1-AS1, CRACD, RNU6-784P, AC009570.1, BTC, CCNI,
ENSG00000289496, ENSG00000289379, MRPL1, LIN54, PLAC8, MAPK10, RNU6-112P, FAM13A, TIGD2, MTTP, H2AZ1, BANK1, SLC9B2, GSTCD, INTS12, ENSG00000145391, AC112236.2, MAML3, TMEM154, ENSG00000248571, MARCHF1, HMGB2, ENSG00000288728, MARK2P4, RICTOR,
ENSG00000251131, SETD9, PDE4D, PDE4D-AS1, TRIM23, TRAPPC13, SHLD3, CD180, AC010273.2, FCHO2, ENSG00000272081, IQGAP2, S100Z, SSBP2, ARRDC3-AS1, LNPEP, AC009126.1, CHD1, LOC100289230, TNFAIP8, SRFBP1, SNX2, AC109464.1, ENSG00000250602, ENSG00000290020,
ENSG00000279370, CDKL3, UBE2B, ENSG00000273345, JADE2, CAMLG, ENSG00000120709, CDC25C, NR3C1, RPS14, TNIP1, ENSG00000289970, CNOT8, FAXDC2, MAT2B, ENSG00000253269, LCP2, CREBRF, ENSG00000253428, SQSTM1, AC008443.9, ENSG00000285578, FARS2-AS2, MAK, RNU6-1114P,
ALDH5A1, RIPOR2, LOC105374981, CMAHP, H2BC4, ENSG00000291336, LOC105374988, H4C11, LINC00336, AL353597.1, ENSG00000229559, CCND3, ATP6V0CP3, TBCC, CNPY3, ENSG00000287825, MCM3, PHF3, OGFRL1, KCNQ5, PHIP, AL356776.2, RN7SKP209, BACH2, ENSG00000260271,
MIR4464, ENSG00000289988, SNX3, ENSG00000286562, MICAL1, LINC01013, SLC18B1, ENSG00000290029, ENSG00000286646, LOC102723690, ENSG00000272446, CITED2, AL024474.2, SYNE1, SYNJ2, MRPL18, TCP1, AL121935.2, AL603783.1, GET4, AC072054.1, PHF14, ENSG00000236318, HDAC9, HIBADH,
RN7SL505P, RNU6-565P, CDK13, ENSG00000259826, COA1, CCM2, BNIP3P11, TMEM248, GSAP, ENSG00000273341, PHTF2, TMEM243, CDK14, AKAP9, PPP1R35, PPP1R35-AS1, TSC22D4, GNB2, FIS1, DNAJC2, PSMC2, HBP1, CBLL1, CBLL1-AS1, LINC-PINT,
TMEM140, RNU6-797P, RNY3, ZNF398, ZNF775-AS1, ENSG00000284048, UBE3C, ASAH1, XPO7, ADAM28, NUGGC, FBXO16, INTS9, HMBOX1, LOC107986935, TTI2, SNORD13, PLEKHA2, KAT6A, CHRNA6, ENSG00000248347, ENSG00000253817, PCMTD1, ENSG00000228801, ENSG00000253924,
RNU6ATAC32P, AC022182.1, VCPIP1, C8orf44-SGK3, LOC105375903, LOC124901966, TPD52, ZBTB10, AC012533.1, E2F5, NDUFAF6, CCNE2, PABPC1, RRM2B, ENSG00000246263, UBR5, ENSG00000253320, SYBU, LOC105375713, RAD21, RAD21-AS1, MIR3610, ATAD2, TRIB1, PCAT2,
PVT1, MIR1204, LOC124902027, SLA, NDRG1, ENSG00000278454, AC083843.2, ENSG00000280326, ZNF250, DOCK8, AL158832.1, C9orf72, AL133410.2, RNU6-677P, LINC01506, PTAR1, KLF9, ENSG00000289159, TLE4, ISCA1, TUT7, SYK, SPTLC1, FBP1, HEMGN,
RNU6-918P, TAL2, RAD23B, PTBP3, PSMD5, ENSG00000234771, ZER1, EXOSC2, PRRC2B, RN7SL328P, TSC1, GFI1B, MIR548AW, SEC16A, C9orf163, PNPLA7, TBL1X, LOC105373133, TASL, CYBB, BCOR, ENSG00000279155, WDR45, ENSG00000288053, CCNB3,
PHF8, MIR223HG, IL2RG, ENSG00000285171, TSC22D3, NKAP, ENSG00000282933, STAG2, ENOX2, FMR1, FMR1-AS1, ENSG00000274086, EIF1AY, TTTY10
